# FOXF2 (forkhead box F2)

Organism: Homo sapiens
Source: ChEA3 tissue library, endocrine glands
Content: genes co-expressed with the factor in samples of this tissue

Co-expressed genes (300):
ZIC2, NKX2-5, SLC17A3, BCO1, GBX2, NYX, SLC7A5, RP11-381E24.1, PAX2, KRT81, NCAPD2, WNT10B, GALNT14, AC125634.1, RP11-356M20.1, TAS2R2, BTBD16, MGAT5B, RP11-564D11.3, LY6K, ZNF488, MKI67, ELFN2, DHX9, TFDP1,
RHBDL3, HAVCR1, AC013444.1, GPR45, SERTAD4, CIMIP2C, WWTR1, PLEC, SNX18P7, MYH16, CTB-60B18.15, CEP55, TM4SF18, B4GALNT1, HKDC1, IRAK1, HNF1B, SKA3, ANLN, MCM4, B3GALT5, LRRN4, NOLC1, ABCA12, RRAS2,
KIF11, RP13-644M16.5, CNN2P1, ZWINT, NCEH1, LBR, MTDH, ACTL8, PKN3, ADAMTS3, NIBAN1, INTS8, NBN, ALPK2, AC004069.1, NUP188, RAD54B, TFAP2A, TRNP1, CAD, SLC35F3, TCF19, MYBL2, NPM1, TM4SF19-DYNLT2B,
FOXM1, SAPCD2, LMNB2, ARSL, SHCBP1, NCAPH, PTDSS1, FOSL1, RP5-903E17.2, SLCO1B1, JPT2, RP11-49I11.2, NSD2, COTL1, TACC3, EXT1, SMC4, POP1, EPRS1, PRKDC, UBASH3B, ALX4, RP11-697E2.6, CH17-296N19.1, PKHD1,
CES1P2, WNT7B, TMPO, CGB8, ECT2, FLG, CCNA2, SACK1D, PHF19, GNRHR2P1, RP11-49I11.3, CDCA7L, BOP1, ARHGAP11A, DHFR, TAF5L, KIF18B, TYMS, PABPC1, GOLGA8UP, LFNG, NCBP1, CPNE7, SMC3, RP11-261B23.2,
S1PR5, CSE1L, RP11-989E6.13, NUCKS1, EDARADD, NEK6, PKM, PARP1P1, HSP90AA1, TPX2, CCT3, MSANTD3, RP11-318K12.1, CHD1L, UGT2B7, KRT87P, KPNB1, TPR, ZNF860, RAD21, FLNA, KIFC1, CATSPERQ, PAICS, AC005363.9,
TGS1, DSTNP1, IPO9, TOR4A, DHFRP1, LAMB3, ARL4C, TUBA1C, SIRPB1, AC114776.1, VANGL1, RP13-685P2.7, AC005077.14, RACGAP1, PRKCE, H2AC3P, HDGF, PLK2, C11orf16, CDCA8, INCENP, RP11-805F19.4, RPS2P5, CPNE3, ENO1,
KAAG1, NUS1P2, UCK2, SLCO1B7, IARS1, PLK1, RP11-146E13.5, EIF3B, XRCC5, OR1F1, MCM6, RP11-195C7.3, NCAPG, DDX31, ANKRD33B, SP140, OSCAR, MCMBP, DCAF13P3, IGSF23, TIMELESS, RP11-125H8.1, TUBB, RP11-195E2.1, UHRF1,
KIF4A, ERLIN1, KIF14, ERCC2, PTPN14, FANCI, APOBEC3B, WDR5, CNIH2, RP13-644M16.1, TUBB8P1, SLCO1B3, CDCA7, PSMD2, HJURP, MTFR2, NUCLEOLIN, CALB2, HSPA8, RRS1, RP11-261B23.1, RP11-40F6.1, RP11-1166P10.1, NLGN1, DDX18,
TSPY5P, ERLN, RGS20, CTAGE7P, IPO5, CENPF, TRPV4, RP4-576H24.4, S100A16, TLL2, ESPL1, DEK, BNC1, MPZL1, FAM81A, KIF20A, PRRC2C, TERF1, DPYSL3, HNRNPF, FJX1, HSP90AB1, ARMC1, DCDC2, BNIP3P11,
CPA6, LRRC20, RASA3, GTF3C4, DDX21, ERVFRD-3, ST13P20, MCM2, TOP2A, METAP1, CHST3, FEN1, RP11-125O5.2, RP11-757F18.3, ANAPC1, GUCA1C, KRT85, DARS2, RP13-395E19.4, AC007325.3, AC023491.1, AIMP1P2, OR2AG2, BTG4, KCNMA1,
PSRC1, RP13-1032I1.10, DNMT1, POLR3G, MCM3, SLC20A1, AHCTF1, SIRPD, ZIC5, RP1-13D10.2, SLC7A1, KIF23, IPO4, WNT5B, C12orf75, LMNB1, SMC1A, WAPL, TMED10P1, HGH1, MSH2, RP4-576H24.2, GEMIN5, ASPM, MAPKAP1
